# terminal osseous dysplasia

Organism: Caenorhabditis elegans
Source: Alliance of Genome Resources disease annotations
Evidence codes: IEA electronic annotation

A syndrome characterized by skeletal dysplasia of the limbs, pigmentary defects of the skin, and recurrent digital fibroma during infancy that has material basis in heterozygous mutation in the FLNA gene on chromosome Xq28.

Associated genes (1):
- fln-1 (Calponin-homology (CH) domain-containing protein;FiLamiN (actin binding protein) homolog): implicated via orthology, IEA based on FLNA (Hsa)

Identifier: DOID:0112149
Synonyms: digital osseous dysplasia with facial pigmentary defects and multiple frenula; ODPD; ODPF; ODPF syndrome; terminal osseous dysplasia and pigmentary defects; terminal osseous dysplasia-pigmentary defects syndrome
Parent terms: is a X-linked monogenic disease; is a autosomal dominant disease; is a pigmentation disease; is a syndrome; is a osteochondrodysplasia; is a Congenital Foot Deformities; is a Congenital Hand Deformities
